Organism: Bos taurus
Source: Gene Ontology annotations (part 2 of 2)
Aspect: cellular component
Further genes annotated only to more specific terms: 493
Evidence codes: EXP inferred from experiment; IBA biological aspect of ancestor; IDA direct assay; IEA electronic annotation; IMP mutant phenotype; ISA sequence alignment; ISS sequence or structural similarity; TAS traceable author statement

Genes annotated directly: located in, IEA, continued:
OR11G2C, OR8U3

Genes annotated directly: is active in, IBA | located in, IEA (1162):
OR1D3, KIRREL3, F1MGD9, MPZL1, OR11L1, OR56A1, OR8A1F, KCNH7, TAMALIN, IL22RA1, DAGLB, LOC506670, INPP5J, CDC42EP2, MPP3, P2RY6, NKAIN2, OR51P1B, KCNK3, FZD5, F2RL3, FZD6, NMBR, NPY2R, SMO,
OR6C5H, SLC6A19, OR51H1, OR10D3, E1BNM1, OR6C63, OR10A6, OR52A1F, OR3A4, P2RY11, AMER1, ADD3, TIRAP, OR8S2, OR10W4, CLDN19, OR2B3, CORO1A, OR2H10, SLC7A3, OR13C2C, OR2T60, OR10D1M, OR6C202, EPS15L1,
OR4N2C, OTOP1, A0A3Q1N6T6, PMP22, P2RX6, OR1L8D, OR2L2C, ADCY6, OR4K3, FGFR4, GPR88, SLC22A2, LOC528262, F1MEC4, ATP2B1, OR51K2, NOX4, SLC20A1, OR52S20, SLC8A2, OR2Y1, OR5K21, SLC30A4, OR6C17, OR2AV2,
OR13C7C, GSG1L, ROS1, E1BDL0, RAP2A, TRPV1, TMEM233, OR1B1, OR52A5, EPHB3, OR2C3, OR2V2D, CPNE2, TRPC4, IL10RA, SLC19A2, ECE1, OR1AF1, OR1L20, OR4Q2, OR10AI1, OR1L1, PLXNB3, ACHE, OR6C75,
OR4C146, OR2F2, OR4X2, OR51G2, GNRHR, NMUR2, MCHR2, ATP6V0A4, ADGRG6, TMPRSS6, OR1L8H, OR2G1, MERTK, DRD5, GRIN2C, P2RX1, TACSTD2, TEK, OR10G1C, MMP25, OR13H1, SEMA6D, MYO6, OR10H1G, OR2Z2,
OR1A1C, OR4C175, OR52J3, HYCC2, NPBWR1, OR2G27, SLC7A1, OR7A10B, OR5P76B, OR4G9, OR2AV11, CHRNB1, OR13C2E, SLC5A12, OR6M2C, OR4D31, OR6C288, OR5W26, LRRC8E, OR5P1, PLPPR5, ADORA2A, TXK, ADRB3, CNNM4,
OR8D4, OR4G18, OR1A1, DUSP15, KCNT2, OR2H1, OR8K1, PIK3C2B, CALHM1, CLDN25, NPTN, OR1I1, SLC16A5, JPH3, OR4K2, OR5W2B, JPH4, P2RY4, MRAP, OR51V21, OR4C160, OR51L16, OR2Z1, OR2T6, GRPR,
KIT, OR52H9, OR5F2, TMPRSS11A, ADCY5, OR2M16, GPR34, GRM4, OR6C8, CHRM1, ADRA2C, VANGL2, OR2B8M, SPTB, OR5E1, SLC2A11, OR6C1Q, NALCN, OR5K1, CALHM5, ASIC4, OR2T3B, GPR160, OR7E188, PLPPR4,
BAIAP2, OR6C1R, ECSCR, PRRG4, OR7A129, OR52D1, OR1L21, E1BCD7, NRN1, TRPM2, ADCY9, OR8B69, P2RX2, OR10Z1, OR51P1, OR8C26B, RAB8B, LOC616658, VAMP5, TEX38, OR5AU1, OR2W6, OR10D5C, MELTF, CLTA,
CHRNG, OR51A4, ADCY8, NPY4R, ENTPD3, OR1E1F, CHRM5, OR10H1, ATP9A, TENM1, RAB5B, PTGER2, RAP1A, TAAR2, OR10D4, ADRA1D, OR7G7, GPR12, EFNB3, OR2T26, BOSTAUV1R416, OR10D5, SLC39A8, CNR1, LRRTM1,
BST1, CD93, IL33R, OR1L8E, OR5B143, OR4D6, IL17RE, LDLRAD3, OR4C180, SLC24A4, XKR6, SLC22A12, OR4D5, OR1AB2, EPB41L2, OR13D2, P2RY14, KCNH8, OPRL1, HTR2B, OR5C1, MAS1, OR51L1B, OR10A3G, PCDHB1,
FAM171A1, CHRNA4, OR52S27, TRPV3, CNST, OR7A115, OR1N2, CYTH3, PCDH12, TENM3, SKAP2, F1MT34, OR51F5B, OR5W2, OR52S23, RAPGEF6, OR8S26, CDHR3, GPR141, PLPPR1, A0A3Q1MJG2, ABCC3, TRABD2B, PANX3, GPR22,
MC5R, OR8J3, OR7G44, OR6M7, RHOD, OR10AL42, TLR9, GRIN3A, ARHGEF25, OR2T29, OR6V1, ATP1A3, SLC4A8, CLDN23, GRIN2D, AVPR1A, GRM6, SEMA4B, OR10S1, OR52E58, OR13F1B, PCDHA13, OR13P8, OR13F1, NPSR1,
OR6S1, PI4K2B, MMP16, OR1AE1, ADAP2, OR4L1, OR51L1C, OR6C1, SUCNR1, OR2AV14, OR5F2B, OR1AF3, OR4N5, OR9I2, SLC6A3, GRID2, OR4K1, OR2T1, OR2T62, OR2W4, NKAIN1, OR4D32, TJP3, CHRNA2, CELSR1,
NCSTN, ANO3, GP1BA, ENPP7, OR10G9G, OR10R3, SYK, OR52Z12, HTR5B, OR51F1, OR1F1E, SLC43A1, OR5B141, FAT2, GPR83, OR1F1, LOC509830, SSTR5, SLC5A1, OR1G4, RECK, SYT8, OR5L1C, OR2W3, OR5AS1,
SLC28A3, BEST3, OR2AV1, TJP2, OR52R1E, PTGDR, OR3A10, OR8I2, OR51F2, CLDN34, OR6Y1, TMPRSS11F, TAAR3, OR8C26, OR2W53, OR2B7B, OR4N2, TRPM7, RHOF, CARMIL3, PLXNA3, OR4L18, OR52A1, RAB3C, A0A3Q1LKK6,
OR51V22, OR52H1, DSP, TMPRSS7, TMC7, OR4P7, OR2L2B, OR13C7B, RALGPS2, SLC4A7, OR2W3D, OR8G3, OR2T16, IRS1, OR5W27, OR8H13, ANKRD13A, LMBR1L, KCNK18, OR4X5, EFNB2, OR9E2, MFSD6, AGTR2, OR52N5,
OR2T4, MLNR, DTNA, FLOT2, OR7C2, ACKR5, GALR1, SLC7A6, HVCN1, EPHA10, HAS1, JPH1, OR2K2, SEMA4D, PTK2B, STEAP4, OR13D2C, GPR152, LOC112442216, RXFP2, OR9S33, OR52E15, OR8B8, E1BHC0, KREMEN2,
STEAP1, BAIAP2L2, OR5AK6, CPNE7, OR4D11, OR9S36, OR2T63, OR51F23D, GLRA3, SEMA6A, GABRG1, CCNYL1, SLC7A11, OR52J3D, FAT3, OR2T61, OR5H28, OR13P16B, ADGRE3, OR2T27, BMPR1A, OR14J1, OR51R1, OR2V2, OR5AK31,
OR9K2I, PLXNB1, F1MDY8, ATP12A, PIP4K2A, SCN7A, OR4D9, PRMT8, CHRND, CSPG4, BEST4, OR2B11, EDAR, EGFR, OR4F72, SLC26A5, NEO1, LOC107131239, OR4A2I, OR52N4H, OR56B42, RASGRP1, TMC3, F1MNY9, DRP2,
GPR15, OR1L8C, DGKI, ABCC10, RTN4RL2, MCOLN1, SLC38A1, LOC112444630, OR1O9, PTH2R, OR2T22, KCTD7, NPBWR2, OR4C27, OR10G9E, LRRK2, OR52AB10, VIPR2, TRPC2, SLC28A2, OR52E2, CDC42SE1, OR4B1H, OR2L3C, CA9,
OR7G51, OR51T1, GRIA3, CLDN12, OR2N1, ZAP70, AQP7, ADGRB1, OR52A1H, LOC518612, OR8K3B, TMPRSS11D, OR5B146, OR2T2, OR8A1C, OR10AG83, OR51F4, A0A3Q1MIH3, KCNK9, OR14P2, HCRTR2, PREX2, OR51A8B, OR10P25, OR8K1B,
OR5AE4, OR5AE3, ANKH, ABCC11, GPR75, F2RL1, CHRNE, RDX, OR2T3, CLCN1, P2RX7, GPR173, OR4Q3, PIP4K2B, GRM8, ADORA1, CERK, SIGLEC15, VEZT, OR5M5, SLC24A3, OR8B1U, OR2D4, OR8B9C, LOC100300051,
OR5L20, TMC4, LYN, EQTN, OR4G2, GPR151, GPR33, SLC26A4, SLC30A8, KSR2, OR4N4, NTSR1, OR10AG65, EPHB6, OR8J3F, OR2B4, SLC39A2, EPHA8, STXBP5L, SLC6A11, MTNR1A, CD300LF, LOC100337044, SLC16A12, OR6C269,
OR9K1B, BCR, KIRREL2, MMP24, KEL, OR4F14, OR52E8, GPR61, OR13L12, ABCC9, EPHA2, HTR1D, A0A3Q1NEE9, OR56B2E, OR5W2D, OR52A24, OR13A1, TMC5, SLC6A5, LOC525820, OR6B18, OR1F1C, OR5AK30, SLC39A6, OR1Q1,
S1PR5, LRRN4, TMPRSS11BNL, DPEP3, A0A3Q1LU72, G5E5G7, OR13C2D, TYRO3, PTGER1, OR10C1, SLC16A8, RHCG, TACR3, OR6Q1, ADRA1B, OR52A1C, OR6C22, LINGO1, OR8G3M, OR13C11, F1N263, BMPR2, CD5, OR52D1D, OR2T54,
G3N168, TACR1, OR8B9, MUSK, DUOX1, CNNM2, OR13C8, OR52A1G, ARHGEF18, OR1J26, MYO1C, PLCD1, OR5K20, TMEM204, PCDH8, OR8B12, ITPR3, EPHA7, OR2D2, OR8C7, OR5O1, RET, AVPR1B, APCDD1, OR5P1G,
EPHB1, A0A3Q1LNF5, ATP8B4, FCHO2, TRPC3, OR52I1B, ANKRD13D, SLC27A2, OR5H36, EEPD1, UNC5D, OR12K5, OR2O2, OR4F71, FYB2, NLGN3, OR4D9D, OR52N1, ATP4A, OSBPL7, OR2AE1, FCMR, GPR50, EPHA4, HJV,
OR8AR1, OR2T3C, OR5B12, PRLHR, AQP12, SCARB2, BAIAP2L1, OR52J1, SLC35G1, OR7C19, ZACN, OR10A3F, F2RL2, ADCY4, LY6H, OR2M4, BMX, OR5W2C, OSBPL3, PHLDA3, ALDH3B1, MCHR1, OR14J12, HBEGF, TLCD2,
GPR3, SLC5A5, KCNK12, SLC41A2, OR8A1E, EPB41L3, OR6C4, OR51D1, GLP2R, A0A3Q1MC31, OR8B1Q, OR8J15, HCK, ATP8B1, OR8K64, OR6C76, TSPAN14, ADGRE4, OR52B4K, ABHD17A, STXBP2, RNF43, OR4K36, OR4F67B, OR2H1D,
LOC538810, OR9Q6, MRGPRX, A0A3Q1LYS1, SLC9A5, OR2B6, OR5BJ2, OR6F1, SLC30A2, OR6C5, SMIM1, TIE1, OR6B17, CABP1, OR8B4, ADCYAP1R1, OR4K55B, GPR85, DLL3, OR4H12, OR51AG1, HRH3, OR8B1AU, OR6P1, CDHR4,
EFNA3, OR51A8, NMUR1, SLC24A2, LOC521350, ATP6V0A2, TMPRSS11E, PTK7, OR4D11B, OR1J33, OR4K6, CNTN6, OR6C4C, EPHA3, OR4K35, CPNE1, PAG1, LOC516378, TAS1R3, P2RY10, OR10AG64, OR5F2C, OR5K22, ENHO, OR2A13,
FNDC4, TRPC1, A0A3Q1LWA7, NTM, OR52I11, QRFPR, LRP2, F1MIP2, KCNH3, OR2G6, TMC2, SRC, ACVRL1, FZD7, ITPR2, IL1R1, PCDH20, CABP2, NRP1, OR2M10, CHRNA10, LRRC8B, OR51F5, OR7A153, DGKK,
RAPSN, TMC8, KCNN3, EPHB2, OR2W2, PTGIR, RASGRP2, OR4C1I, AQP9, OR51G4, OR4A2C, RAB3A, FZD8, ASIC1, CHP2, SLC16A9, SLC26A3, OR6B3, GPA33, OR5P1D, TCAM1, RHOH, OR8J16, PREX1, FAT4,
ALK, OR51F1B, HTR1F, CELSR3, OR8S1, OR2V1, OR4K15, OR5W39, PHEX, OR10AG63, TAAR6, IL17RA, OR9I17, OR6C7F, MFSD2B, GPRC5A, GPR174, TREML1, HRH4, MC3R, OR2L3, ADGRE1, ADGRB3, OR2N1O, GPRIN1,
BRS3, FOLH1, CD72, ENPP1, DIRAS2, OR2T11, OR52E3, OR2AD1, EMP3, PCDH18, HTR1E, A0A3Q1MCB1, ENTPD2, LYNX1, OR6C7G, F1MCQ2, LRPAP1, OR6M2, OR13C7L, OR6D16, OR10V1, OR1J32, GPR149, AMER3, OR5A1,
BOSTAUV1R414, SLC26A8, ADGRG3, OR6C280, OR52AB2, TAS1R2, CNTN4, OR1I4, PIK3C2A, OR7A96, OR5AZ2, IL18RAP, OR4C174, OR2F2B, CRB1, OR4L17, OR8A1, PANX2, OR52I1, OR1L19, OR5K8, OR51A7, AMHR2, MINAR1, MCAM,
OR2B2D, TAAR5, ADD2, LIN7C, CALHM3, A0A3Q1LRK4, OR11H12, NTRK2, OR52Z1, GABRQ, ADGRF5, NOX3, LAX1, OR2AV13, OTOP2, ANKRD27, OR9S3, G3MZX4, TLN2, MAL2, SLC5A4, OR10J5, OR52D3, OR4K5, GPR79,
OR51H8, OR1N1, OR8B60, OR1L22, HTR1A, CD19, G3MZB9, KCNK13, ARRDC4, OR6C74, OR2AT2C, OR2B7, OR13C7, PDGFRA, SLITRK6, OR10AL41, OR1D3B, IGSF9, PLEKHA1, OR6C304, NCR1, OR5B24, OR8D6, HOMER3, OR10AH1,
TMEM198, LOC100848799, TMPRSS11C, OR51A57, SLC4A9, TAAR8, PCDH10, CNTNAP4, OR51F5C, CLDN14, REPS1, CDC42SE2, XKR4, TPBG, OR5I1, OR4G8, OR51A49, OR9S41, DRD4, SLC9A3, OR8S10, TMEM131L, OR56B42B, OR2G3, OR8D2,
OR8B1, OR8S8, GPR101, OR8S24, OR10H4N, TMEM150A, LOC107133172, CDH23, A0A3Q1MD42, OR8B3, PRSS55, OR56B2C, MYOF, STOML3, PRAM1, OR2Z11, OR2D3, OR52AD1, RND1, CYTH4, OR1A1D, PIRT, OR9S40, BDKRB2, LOC615902,
OR7G50, E1BHK4, HTR3B, OR51E2, OR5P4, DOCK4, OR8J2E, OR2G28, OR2B3B, CNTN1, OR51L4, SLC6A15, SSTR2, DPP4, F1MG33, GRIN2B, LOC101908107, RHOB, FGFR1, OR13C2, OPRD1, OR10AG75, OR8B1S, OR10G6, OR1J31,
PCDH9, OR10G1, MS4A1, SLC13A5, OR5P86, GALR3, ANO8, OR2B28, SIT1, OR52B4, TRPM8, RGS14, A0A3Q1LY11, TSPAN10, A0A3Q1MDN7, ABCC8, TMEM63C, PLCD4, SSTR1, OR8S15, OR51S1, OR6E1, OR2T55, MTNR1B, OR2B2,
VIPR1, OR6AA1, OR10AG1, SLC22A3, LTB4R, OR6N1, OR1P1, OR51S1B, PDGFRB, TRPC7, PLXND1, OR9K2H, KCNK4, GRM5, TRPV6, KCNK16, OR13C7J, OR8S27, OR2L13, OR6C38, EHD4, TRPV5, OR52B2, EPHA1, CLDN3,
OR51AB4, OR2AK3, OR51H5, SLC22A11, OR8K60, OR52B3, OR51M1, CNTN5, LOC516101, OR1M1, PTGFR, E1BL28, OR1I3, GRIN3B, IFNGR1, PLEKHA2, SLC29A4, G3N012, CBARP, OR5M10C, OR5B12C, OR9S15, LOC511136, TSPAN1, RAP2C,
E1BEP1, RGMA, OR2T13, SLC22A15, ENPP6, OR7G8, OR1L8, OR10U1, LPAR2, OR5K19, NTSR2, OPCML, OR2C3B, SLC16A2, OR52AB4, OR6C2F, AOC2, OR2P2, F1N7L2, OR2L2, SGMS2, GPR87, TMPRSS11G, OR10G3, NEGR1,
OR10P1, OR2B7C, OR6B2, OR1J4D, SEMA6C, OR2C1, OR2D3G, CHRNA6, CLDN6, OR52A1E, OR4F15, OR2AJ9

Genes annotated directly: is active in, IBA (504):
A0A3Q1LHS9, A0A3Q1LIG6, A0A3Q1LPJ9, A0A3Q1LRL6, A0A3Q1M9Q8, A0A3Q1MA43, A0A3Q1MBT2, A0A3Q1N4P1, A0A3Q1N7Q7, A0A3Q1NCE9, A0A3Q1NGJ3, A0A3Q1NM14, A1BG, ABCC13, ABCG5, ABHD17C, ABL1, ABR, ACAP1, ACBD6, ACE3, ACKR1, ACSL3, ACSL4, ACTN3,
ACTN4, ACVR1C, ADAM18, ADAM2, ADAM3A, ADAM7, ADGRD2, ADGRF4, AGTRAP, AJM1, AMOT, AMOTL1, AMOTL2, ANO10, ANXA10, ANXA11, ANXA3, ANXA4, ANXA7, ANXA9, AQP8, ARC, ARF2, ARF3, ARF4,
ARHGAP15, ARHGAP27, ARHGAP9, ARL11, ARL14, ARRDC5, ASAP1, ASAP3, ATP2C1, ATP6V1B1, ATP7B, ATP9B, AXIN2, BCHE, C4BPA, CA12, CA14, CALHM6, CCDC141, CD163L1, CD300A, CD300LB, CD300LG, CD33, CD46,
CD99, CDC42EP1, CDC42EP4, CDC42EP5, CDC50A, CDC50C, CEACAM1, CEACAM18, CHAD, CHRNB3, CLCA1, CLCA3, CLCNK, CLDND2, CLEC1A, CLINT1, CLTB, CMTM6, CMTM8, CNGA2, CNGA4, CNGB1, CNKSR2, CNRIP1, CNTNAP1,
COBL, CORO2A, CORO2B, CORO7, CP, CPNE5, CRB2, CSNK1G1, CSNK1G3, CUBN, CUPIN1, DCC, DERPC, DGKA, DGKG, DNM2, DOCK1, DOCK3, DPEP2, DTNBP1, DUOX2, E1B813, E1BKE0, ECE2, EGFLAM,
EHBP1L1, ELFN1, ELFN2, ENPP5, ENTHD1, EPB41, EPN1, EPS8L3, F1MZ44, F3, FCAR, FER, FLT3, FNDC1, FRK, FRMD1, G3MYM5, G3N118, G3N2V5, G3N3C5, G3X886, G5E5B4, G5E622, G5E6C5, G5E6E0,
G5E6G0, GABRA6, GABRR3, GGT1, GGT7, GIPC1, GIPC2, GPR31, GPRIN2, GPRIN3, GRAP, GRAP2, GRB14, GRIA2, GRIK4, GSG1, HAVCR2, HEPHL1, HMCN1, HMOX1, HOMER1, IFITM10, IFNGR2, IFNLR1, IGLON5,
IGSF1, IGSF21, IGSF23, IL17REL, IL18R1, IL1RAP, IL20RA, IL22RA2, INSRR, IRAK1, IRAK2, IRAK4, ITPR1, IYD, KCNH5, KCNJ12, KCNJ14, KCNJ3, KCNJ4, KCNJ5, KCNK15, KCNK5, KCNK7, KCNN1, KCTD11,
KIR3DL2, KIR3DS1, KLRB1, KLRC1, KLRF2, KLRJ1, LAMA4, LAT2, LHFPL3, LHFPL4, LHFPL5, LIM2, LIMD2, LINGO3, LLGL1, LMBR1, LOC100299180, LOC100337076, LOC100847151, LOC100848575, LOC100852061, LOC101905403, LOC101905453, LOC101905992, LOC101910148,
LOC107131247, LOC112441484, LOC112441543, LOC112442047, LOC112442048, LOC112442293, LOC112443497, LOC112444752, LOC112444847, LOC112445787, LOC112447767, LOC112447768, LOC507247, LOC509911, LOC510798, LOC510904, LOC513869, LOC514552, LOC516849, LOC517475, LOC519202, LOC520237, LOC521568, LOC522784, LOC523126,
LOC526149, LOC526757, LOC536660, LOC540841, LOC614923, LOC615640, LOC616002, LOC617141, LOC617833, LOC618463, LOC784768, LOC785907, LOC785933, LOC786254, LOC788394, LOC789418, LOC789748, LRP3, LRRC3, LRRC3B, LRRC3C, LRRC4B, LRRC4C, LRRN1, LRRN3,
LTF, LY75, MANSC4, MARCO, MET, MGC139164, MICALL1, MMEL1, MPP7, MPZL2, MPZL3, MS4A13, MS4A14, MS4A15, MS4A18, MS4A3, MS4A5, MSR1, MST1R, MX1, MX2, MYD88, MYO1A, MYO1D, MYO1F,
MYOT, NALF2, NEXN, NKG2C, NOS2, NOX5, NPR1, NRP2, O46406, ODF4, OPN1LW, OR1AH6, OR1AK3, OR1E1H, OR1E2B, OR1J4, OR1J4B, OR1J4C, OR1J4E, OR1J4F, OR52AB9, OR52AC1, OR52B4L, OR52S6, OR52U1,
OR52U1D, OR52W1, OR52Z19, OR5D18K, OR5D65, OR5W1, OR7A103, OR7A110, OR7A119, OR7A78, OR7A85, OR7A88, OR7A90, OR7A91, OR7G46, OR8J17, OR8J19, OR8K5, OR8K63, OR8S25, OSBP, OSBPL2, OSCP1, PALLD, PIK3CA,
PIK3CB, PIK3CD, PILRA, PIP4K2C, PIP5K1C, PIP5KL1, PLEK, PLP2, PLPPR2, PLS1, PLS3, PLSCR1, PLSCR2, PLSCR5, PMEL, PRICKLE3, PRICKLE4, PRPH, PRPH2, PRSS12, PRSS44, PTK6, PTPN5, PVRIG, RAB17,
RAB20, RAB40B, RAC2, RAPGEF1, RAPGEF3, RAPGEFL1, RASGEF1B, RASGRF1, RASGRF2, RASL12, RERG, RGS11, RGS9, RHEB, RHEBL1, RHOBTB1, RHOBTB2, RND2, RNF215, ROM1, ROR2, RRAD, RRH, RTBDN, SAO,
SCHIP1, SCNN1G, SEMA3A, SEMA3B, SEMA3C, SEMA3E, SEMA3G, SEMA5A, SEMA5B, SH2B2, SHC1, SHC2, SHC3, SHC4, SIDT2, SIPA1L3, SIRPA, SIRPB2, SLC10A2, SLC10A3, SLC10A6, SLC11A2, SLC13A4, SLC14A2, SLC15A1,
SLC16A6, SLC1A7, SLC22A14, SLC22A20, SLC22A4, SLC22A8, SLC22A9, SLC26A10, SLC26A7, SLC27A3, SLC30A3, SLC38A3, SLC39A12, SLC44A4, SLC48A1, SLC4A10, SLC4A5, SLC5A10, SLC5A3, SLC7A14, SLC7A4, SLC7A8, SLC9A2, SLC9A4, SLC9A8,
SLC9C1, SNAP29, SNAP47, SNX33, SNX4, SORBS3, SOS1, SPART, SPTA1, SPTBN4, SRMS, SSC4D, ST14, STAU2, STEAP3, STX17, STX1B, STXBP1, STYK1, SUSD2, SVOP, SYT1, SYT10, SYT12, SYT15B,
SYT17, SYT3, SYTL3, SYTL5, TBC1D2, TBC1D2B, TF, THSD7B, TLR10, TLR2, TMEM198B, TMEM278, TMPRSS9, TNFSF9, TPBGL, TRIM23, TRPM5, TSPAN11, TSPAN18, TSPAN3, TSPAN6, UNC5CL, USH1C, VAMP1, VAMP7,
VAPB, WC-7, WC1, WHRN

Genes annotated directly: located in, IEA; ISS (62):
- ADA (adenosine deaminase)
- AKAP5 (A-kinase anchoring protein 5)
- APP (amyloid beta precursor protein)
- ATP5F1A (ATP synthase F1 subunit alpha)
- CD28 (CD28 molecule)
- CD3E (CD3 epsilon subunit of T-cell receptor complex)
- CD40LG (CD40 ligand)
- CDH1 (cadherin 1)
- CDH13 (cadherin 13)
- CDH2 (cadherin 2)
- CDK5 (cyclin dependent kinase 5)
- CLEC12B (C-type lectin domain family 12 member B)
- CPTP (ceramide-1-phosphate transfer protein)
- CRCP (CGRP receptor component)
- CTNNA1 (catenin alpha 1)
- CXCR3 (C-X-C motif chemokine receptor 3)
- CXCR4 (C-X-C motif chemokine receptor 4)
- DSC1 (desmocollin 1)
- DSC2 (desmocollin 2)
- DSC3 (desmocollin 3)
- DSG1 (desmoglein 1)
- DYSF (dysferlin)
- EVC2 (EvC ciliary complex subunit 2)
- FAM174B (family with sequence similarity 174 member B)
- GHR (growth hormone receptor)
- IDE (insulin degrading enzyme)
- LANCL1 (LanC like glutathione S-transferase 1)
- LAPTM4B (lysosomal protein transmembrane 4 beta)
- LIPE (lipase E, hormone sensitive type)
- LYPLA1 (lysophospholipase 1)
- NCS1 (neuronal calcium sensor 1)
- NOSTRIN (nitric oxide synthase trafficking)
- P4HB (prolyl 4-hydroxylase subunit beta)
- PDE2A (phosphodiesterase 2A)
- PLCB4 (phospholipase C beta 4)
- PNPLA2 (patatin like phospholipase domain containing 2)
- PRKCA (protein kinase C alpha)
- PRKCG (protein kinase C gamma)
- PTOV1 (PTOV1 extended AT-hook containing adaptor protein)
- RAB5C (RAB5C, member RAS oncogene family)
- ROCK1 (Rho associated coiled-coil containing protein kinase 1)
- S100A9 (S100 calcium binding protein A9)
- SCAMP5
- SCARA5 (scavenger receptor class A member 5)
- SGCE (sarcoglycan epsilon)
- SLC2A12 (solute carrier family 2 member 12)
- SLC2A8 (solute carrier family 2 member 8)
- SLC51B (SLC51 subunit beta)
- SNX11 (sorting nexin 11)
- STK10 (serine/threonine kinase 10)
- TMEM120A (transmembrane protein 120A)
- TMEM147 (transmembrane protein 147)
- TMEM8B (transmembrane protein 8B)
- TMEM98 (transmembrane protein 98)
- TMIGD1 (transmembrane and immunoglobulin domain containing 1)
- TREM1 (triggering receptor expressed on myeloid cells 1)
- TSC22D1 (TSC22 domain family member 1)
- TYROBP (transmembrane immune signaling adaptor TYROBP)
- VXN (vexin)
- ZDHHC4 (zinc finger DHHC-type palmitoyltransferase 4)
- ZP2 (zona pellucida glycoprotein 2)
- ZP3 (zona pellucida glycoprotein 3)

Genes annotated directly: is active in, IEA | located in, IEA (49):
- ABCC5 (ATP binding cassette subfamily C member 5)
- ADAM17 (ADAM metallopeptidase domain 17)
- ADGRG1 (adhesion G protein-coupled receptor G1)
- ADGRG5 (adhesion G protein-coupled receptor G5)
- ASIC2 (acid sensing ion channel subunit 2)
- ASIC3 (acid sensing ion channel subunit 3)
- CACNA2D1 (calcium voltage-gated channel auxiliary subunit alpha2delta 1)
- CCR3 (C-C motif chemokine receptor 3)
- CD69 (CD69 molecule)
- CD79A (CD79a molecule)
- CD80 (CD80 molecule)
- CLEC4D (C-type lectin domain family 4 member D)
- EFNA5 (ephrin A5)
- EPOR (erythropoietin receptor)
- FCRL5 (Fc receptor like 5)
- FLVCR1 (FLVCR choline and heme transporter 1)
- GFRA3 (GDNF family receptor alpha 3)
- GFRA4 (GDNF family receptor alpha 4)
- GIPR (gastric inhibitory polypeptide receptor)
- GNAQ (G protein subunit alpha q)
- HAS3 (hyaluronan synthase 3)
- HTR4 (5-hydroxytryptamine receptor 4)
- IL27RA (interleukin 27 receptor subunit alpha)
- ITPRIPL1 (ITPRIP like 1)
- JOSD1 (Josephin domain containing 1)
- LOC509034 (heme transporter FLVCR2)
- MINPP1 (multiple inositol-polyphosphate phosphatase 1)
- MPL (MPL proto-oncogene, thrombopoietin receptor)
- MTOR (mechanistic target of rapamycin kinase)
- NECTIN1 (nectin cell adhesion molecule 1)
- NOD1 (nucleotide binding oligomerization domain containing 1)
- ORAI1 (ORAI calcium release-activated calcium modulator 1)
- OSMR (oncostatin M receptor)
- PDCD1LG2 (programmed cell death 1 ligand 2)
- PLXNB2 (plexin B2)
- PRF1 (perforin 1)
- PRKCB (protein kinase C beta)
- SCN10A (sodium voltage-gated channel alpha subunit 10)
- SCN11A (sodium voltage-gated channel alpha subunit 11)
- SCN1A (sodium voltage-gated channel alpha subunit 1)
- SLC12A2 (solute carrier family 12 member 2)
- SLC16A3 (solute carrier family 16 member 3)
- SLC19A3 (solute carrier family 19 member 3)
- SLC29A1 (solute carrier family 29 member 1)
- SLC29A2 (solute carrier family 29 member 2)
- SLC52A2 (solute carrier family 52 member 2)
- SLC6A1 (solute carrier family 6 member 1)
- TIGIT (T cell immunoreceptor with Ig and ITIM domains)
- TNFRSF1A (TNF receptor superfamily member 1A)

Genes annotated directly: located in, IEA | is active in, IBA (30):
- OR5T1B (olfactory receptor family 5 subfamily T member 1B)
- CD47 (CD47 molecule)
- OR5P1C (olfactory receptor family 5 subfamily P member 1C)
- OR5T2 (olfactory receptor family 5 subfamily T member 2)
- TBXA2R (thromboxane A2 receptor)
- P2RY2 (purinergic receptor P2Y2)
- OR8U9 (olfactory receptor family 8 subfamily U member 9)
- GPR52 (G protein-coupled receptor 52)
- OR13P11 (olfactory receptor family 13 subfamily P member 11)
- ATP6V0A1 (ATPase H+ transporting V0 subunit a1)
- ACVR2B (activin A receptor type 2B)
- NOS3 (nitric oxide synthase 3)
- PROKR1 (prokineticin receptor 1)
- SLC11A1 (solute carrier family 11 member 1)
- RAB3B (RAB3B, member RAS oncogene family)
- GPRC5C (G protein-coupled receptor class C group 5 member C)
- OR8G47 (olfactory receptor family 8 subfamily G member 47)
- RGR (retinal G protein coupled receptor)
- PACSIN1 (protein kinase C and casein kinase substrate in neurons 1)
- RHOC (ras homolog family member C)
- ADORA2B (adenosine A2b receptor)
- SLC6A6 (solute carrier family 6 member 6)
- SLC16A13 (solute carrier family 16 member 13)
- OR3A2B (olfactory receptor family 3 subfamily A member 2B)
- OR13P2 (olfactory receptor family 13 subfamily P member 2)
- OR2AZ1 (olfactory receptor family 2 subfamily AZ member 1)
- OR10H1I (olfactory receptor family 10 subfamily H member 1I)
- NCAM1 (neural cell adhesion molecule 1)
- OLR1 (oxidized low density lipoprotein receptor 1)
- TMEM88 (transmembrane protein 88)

Genes annotated directly: located in, IEA; ISS | is active in, IBA (35):
- ABCG2 (ATP binding cassette subfamily G member 2)
- ADGRE5 (adhesion G protein-coupled receptor E5)
- AGER (advanced glycosylation end-product specific receptor)
- ANPEP
- ARHGEF39 (Rho guanine nucleotide exchange factor 39)
- ATP8A1 (ATPase phospholipid transporting 8A1)
- ATP8A2 (ATPase, aminophospholipid transporter, class I, type 8A, member 2)
- CD163 (CD163 molecule)
- CD44 (CD44 molecule)
- CD9 (CD9 molecule)
- CLDN11 (claudin 11)
- CLDN15 (claudin 15)
- CLDN5 (claudin 5)
- CLDN7 (claudin 7)
- CLTRN (collectrin, amino acid transport regulator)
- CNGA3 (cyclic nucleotide gated channel subunit alpha 3)
- EHD1 (EH domain containing 1)
- LAMP1
- MARCKSL1 (MARCKS like 1)
- NECTIN4 (nectin cell adhesion molecule 4)
- PTH1R (parathyroid hormone 1 receptor)
- RAC1 (Rac family small GTPase 1)
- RNF34 (ring finger protein 34)
- SLC22A17 (solute carrier family 22 member 17)
- SLC2A3 (solute carrier family 2 member 3)
- SLC39A1 (solute carrier family 39 member 1)
- SLC43A2 (solute carrier family 43 member 2)
- SLC6A2 (solute carrier family 6 member 2)
- SLC6A8 (solute carrier family 6 member 8)
- SLC6A9 (solute carrier family 6 member 9)
- SYTL2 (synaptotagmin like 2)
- TNK2 (tyrosine kinase non receptor 2)
- TSPAN8 (tetraspanin 8)
- TTYH1 (tweety family member 1)
- UTS2R (urotensin 2 receptor)

Genes annotated directly: is active in, IEA (23):
A0A3Q1MBI9 ABCA2 CBLB CD83 CLEC4E FGL1 GCG IL7R INHA INHBA ITGAD NINJ2 PDCD1 PDK1 RIC8B SDC1 SLC2A10 SMAD7 STX11 TIMD4 TMEM43 TUBA1A UMOD

Genes annotated directly: is active in, IEA | located in, IEA; ISS (4):
GFRA2, GNAI1, GNAS, IL2RG

Genes annotated directly: colocalizes with, IEA (13):
AIP, BCAR1, CHMP4A, CSNK2B, GAS2L2, GRIK5, H2BC11, KIF14, NEDD4L, PTPN1, PTPN2, SDR16C5, WWOX

Genes annotated directly: is active in, IEA | located in, ISS; IEA (7):
AP2A2, ARL6IP5, CLEC7A, CX3CR1, ICOS, ITGAL, TMEM163

Genes annotated directly: is active in, IBA; IEA | located in, IEA (33):
ADGRF1, ASIC5, ATP1A2, CD180, CD70, CNR2, EDNRA, GCGR, GDPD2, GPR19, GPR25, GRM2, HTR1B, HTR5A, HTR6, NECTIN2, NPFFR1, NPFFR2, NPY1R, OR4M1, OR6A2, PLXNA1, PTGER4, SCN2B, SIGLEC1,
SLC5A6, TAAR1, TAAR9, TLR3, TRPA1, VASP, XKR7, XKR8

Genes annotated directly: is active in, IBA | located in, ISS; IEA (179):
ABCC1 ACE ACE2 ACTN1 ADGRD1 ADORA3 ADRA2A ADRB2 AGTR1 ALOX15 ALPI ALPL AMBP ANO4 AQP1 AQP2 AQP3 AQP4 ARL4A ARL4D ARRDC3 BACE1 BCAM CA4 CALHM2
CD151 CD320 CD37 CD63 CD81 CDC42 CFAP95 CHP1 CHRNA1 CHRNA5 CHRNA7 CLDN1 CLDN10 CLDN16 CLDN18 CLDN2 CLDN4 CMKLR1 CPNE6 CSK CYBB CYTH2 DMTN DNM1 DPP6
EDNRB EFNA1 ENTPD8 F2R FAP FLOT1 FOLR1 FYN GABRA2 GABRA3 GABRA4 GABRA5 GABRG2 GABRP GABRR2 GAP43 GDE1 GLRB GPBAR1 GPM6A GPR171 GPR18 GPR183 GPR37L1 GPR39
GPR4 GPR84 GPRC6A HCRTR1 HSP90AA1 HSP90AB1 IGFLR1 ITM2C KCNJ13 KCNJ2 KCNK1 KITLG KLRD1 KRIT1 LAMP5 LGR4 LGR5 LIN7A LIN7B LRRC8C LYVE1 MAL MAPKAP1 MC1R MC2R
MC4R MME MPP1 MPZ MSN NALF1 NKG7 NPHS1 NPR2 NRROS OPALIN OPN1SW OPRK1 OXTR PDZD11 PIP4P2 PKP3 PKP4 PLA2R1 PLAUR PLLP PLP1 PLPP2 PLPP3 PROKR2
RAB5A RAB8A RAP1B RAPGEF2 RASGRP4 RELL1 RGS7 RHOA RHOU RHOV S1PR1 SCN4B SLC16A1 SLC1A4 SLC20A2 SLC22A1 SLC22A16 SLC22A7 SLC26A11 SLC29A3 SLC2A1 SLC2A2 SLC2A4 SLC2A5 SLC38A2
SLC38A5 SLC39A11 SLC39A4 SLC51A SLC75A1 SLC9A1 STIM1 STX19 STX1A STX4 TBC1D24 TCAF1 TCAF2 TGFBR1 TMEM100 TMEM150B TMEM150C TRHR TRPC6 TSPAN12 TSPAN15 TSPAN17 TSPAN5 VAMP2 VAMP8
VAPA VDAC1 VIM ZDHHC5

Genes annotated directly: located in, ISS; IEA (164):
HMGB1, FXYD7, STING1, USP12, AP2M1, TMEM106A, CCR5, DIO3, DBNL, ITGB1BP1, MAEA, GRK5, YRDC, CCDC25, SELENOK, COMT, TICAM2, CAV1, ATP6V1C1, CIB1, GNAO1, EIF4A1, GJA1, SLC44A2, EPB41L5,
ZDHHC21, UBE2B, CKB, KCNIP4, SERINC2, RPSA, TRPC5, PSEN1, BSG, CTNNB1, SCN1B, ITGB2, PAK1, PDZK1, C9, STAC, PKD2, C1QBP, ZDHHC20, DCUN1D3, TMED1, TMEM268, RAB11A, CAVIN4, PRKACA,
RAB26, CCRL2, SIGMAR1, DNAJC5, MARCHF2, NPR3, CLIC4, CYLD, TMEM151A, ATP6V1G1, STOML2, HSPA8, PTCRA, HYAL2, ATF4, RAF1, ZP4, PHB2, ELAPOR2, LYPD8, RABAC1, GLUL, FAM120A, ITGB6, GNB2,
AKAP19, SERINC3, RGS7BP, CLIC1, SELE, PDE6A, JUP, SH3BGRL, MAPRE1, SCN3B, ABHD2, KCNB2, PRKACB, MBLAC2, GJB1, SLC17A7, CLIP3, EEF1A1, TMEM59, MTM1, MXRA8, UBE2D3, EDA, PNKD, GJB2,
PSENEN, PACC1, CAV3, PHB1, TM4SF5, FAM168B, ILK, PLA2G3, ADGRL3, SNX20, PPIP5K1, LOC507201, HTRA1, PRKAR1A, SLC17A6, CACNB1, SPACA4, CXADR, RANGRF, SLC68A1, RELL2, CYBA, NOD2, ADI1, VMP1,
ACSBG1, RACK1, KCNAB1, SCARB1, LOC513055, FCGR3A, TMEM106B, CD8A, PARK7, PSD, DSTYK, AIFM2, PIK3IP1, FXYD6, QRICH1, TMEM182, ITPRIP, GJC1, FGFBP1, SMAGP, ADGRL1, KCNAB2, CGAS, PPP3CA, THEM4,
KCND1, NIPA2, CD14, TMED10, MIGA2, KCNQ3, AP2S1, PTPRN, CDK5R1, CAPN1, SYNDIG1, SUMO1, TMEM65, RAB39B

Genes annotated directly: is active in, ISS | located in, ISS; IEA (4):
- GPR158 (G protein-coupled receptor 158)
- ATP1A1 (ATPase Na+/K+ transporting subunit alpha 1)
- CLEC6A (C-type lectin domain containing 6A)
- ENPP3 (ectonucleotide pyrophosphatase/phosphodiesterase 3)

Genes annotated directly: is active in, IBA; IEA | located in, ISS; IEA (6):
CASR, CD53, SCNN1A, SLC46A1, TLR6, TMEM81

Genes annotated directly: is active in, IBA | located in, ISS (9):
ACVR1, ATP6V1B2, DPEP1, ENTPD1, EZR, GUCY2D, RIC8A, SLC5A11, VAMP3

Genes annotated directly: is active in, IBA; IEA | located in, IEA; ISS (4):
- CHRNA3 (cholinergic receptor nicotinic alpha 3 subunit)
- DRD2 (dopamine receptor D2)
- SLC26A2 (solute carrier family 26 member 2)
- SLC52A3 (solute carrier family 52 member 3)

Genes annotated directly: located in, ISS (13):
- ACTB (actin beta)
- ACTG1 (actin gamma 1)
- ATP6V1A (ATPase H+ transporting V1 subunit A)
- CACNG1 (calcium voltage-gated channel auxiliary subunit gamma 1)
- CAPN3 (calpain 3)
- FLCN (folliculin)
- LY96 (lymphocyte antigen 96)
- MAPK1 (mitogen-activated protein kinase 1)
- RNF183 (ring finger protein 183)
- SEPHS1 (selenophosphate synthetase 1)
- STAT3 (signal transducer and activator of transcription 3)
- TMEM97 (transmembrane protein 97)
- YKT6 (YKT6 v-SNARE homolog)

GO term: plasma membrane
The membrane surrounding a cell that separates the cell from its external environment. It consists of a phospholipid bilayer and associated proteins.
Identifier: GO:0005886
Synonyms: cell membrane; cellular membrane; cytoplasmic membrane; plasmalemma
Parent terms: is a membrane; part of cell periphery
Child terms with annotated genes: cornified envelope (27); immunological synapse (32); phagocytic cup (20); external side of plasma membrane (223); cytoplasmic side of plasma membrane (104); lateral plasma membrane (43); extrinsic component of plasma membrane (66); leading edge membrane (116); cell trailing edge membrane (1); growth cone membrane (4); sarcolemma (85); cell body membrane (9); tetraspanin-enriched microdomain (6); sperm plasma membrane (13); plasma membrane region (926); plasma membrane protein complex (456); apical plasma membrane urothelial plaque (4)
